Organism: Homo sapiens
Source: Probes & Drugs

Targets (7):
- HDAC1 (histone deacetylase 1): biochemical pActivity 7.19
- HDAC2 (histone deacetylase 2): biochemical pActivity 6.57
- HDAC3 (histone deacetylase 3): biochemical pActivity 6.57
- HDAC4 (histone deacetylase 4): biochemical pActivity 6.57
- HDAC5 (histone deacetylase 5): biochemical pActivity 6.57
- HDAC7 (histone deacetylase 7): biochemical pActivity 6.57
- HDAC8 (histone deacetylase 8): biochemical pActivity 6.3

Compound: PD183361
